Factor: ZSCAN5B (zinc finger and SCAN domain containing 5B)
Species: Homo sapiens
Database: ChIP-Atlas target genes
Method: ChIP-seq peaks within 1 kb of the transcription start site, averaged over public experiments; at most 1,000 genes are listed

Genes ranked by mean peak score (38):
MTRNR2L2 KNL1 POLR3E TIA1 MTRNR2L8 RAB11A POLG HSPA6 RPS29 NCOA7 METTL26 ANG LUC7L2 FMC1-LUC7L2 FMC1 PRMT5 ALOXE3 SACM1L HMGN4 CFAP418 ILF2 PPP6R3 ZNF839 SHF RNASE4
FBXO31 BCAR3 GSTA4 H4C8 NDUFS7 DCT LTA4H CCDC107 TMEM259 DPP9 SLC27A4 POLR3F DZANK1
